MEXILETINE
Homo sapiens, Probes & Drugs

Targets (24):
- SCN10A (sodium voltage-gated channel alpha subunit 10): biochemical pActivity 4.25; cellular pActivity 4.25
- SLC6A4 (solute carrier family 6 member 4): biochemical pActivity 4.82
- SCN5A (sodium voltage-gated channel alpha subunit 5): inhibitor; biochemical pActivity 4.89; cellular pActivity 4.68
- SCN2A (sodium voltage-gated channel alpha subunit 2): blocker; biochemical pActivity 4.37; drug target
- HTR2A (5-hydroxytryptamine receptor 2A): cellular pActivity 4.96
- AHR (aryl hydrocarbon receptor): agonist
- CACNA1C (calcium voltage-gated channel subunit alpha1 C): biochemical pActivity 4.0
- KCNK2 (potassium two pore domain channel subfamily K member 2): cellular pActivity 5.39
- GBA1 (glucosylceramidase beta 1): cellular pActivity 4.43
- CACNA1S (calcium voltage-gated channel subunit alpha1 S): biochemical pActivity 4.0
- SCN3A (sodium voltage-gated channel alpha subunit 3): blocker; biochemical pActivity 4.37; drug target
- SCN7A (sodium voltage-gated channel alpha subunit 7): blocker; biochemical pActivity 4.37; drug target
- SCN9A (sodium voltage-gated channel alpha subunit 9): biochemical pActivity 4.96; cellular pActivity 4.89
- SCN8A (sodium voltage-gated channel alpha subunit 8): blocker; biochemical pActivity 4.37; drug target
- CACNA1D (calcium voltage-gated channel subunit alpha1 D): biochemical pActivity 4.0
- KCNH2 (potassium voltage-gated channel subfamily H member 2): biochemical pActivity 5.0
- SCN4A (sodium voltage-gated channel alpha subunit 4): blocker; biochemical pActivity 4.37; drug target
- LMNA (lamin A/C): biochemical pActivity 7.95
- MAOA (monoamine oxidase A): biochemical pActivity 4.75
- SCN1A (sodium voltage-gated channel alpha subunit 1): biochemical pActivity 4.96
- CACNA1F (calcium voltage-gated channel subunit alpha1 F): biochemical pActivity 4.0
- HTR2B (5-hydroxytryptamine receptor 2B): cellular pActivity 5.94
- SCN11A (sodium voltage-gated channel alpha subunit 11): blocker; biochemical pActivity 4.37; drug target
- KCNK3 (potassium two pore domain channel subfamily K member 3): cellular pActivity 4.01
